# TG(18:0/20:5(5Z,8Z,11Z,14Z,17Z)/20:4(8Z,11Z,14Z,17Z))

Organism: Homo sapiens
Source: Harmonizome dataset HMDB Metabolites of Enzymes
Set type: metabolite
Association: protein-metabolite associations by manual literature curation
Measurement: association by literature curation

Genes (34):
- APOA1 (apolipoprotein A1)
- APOA4 (apolipoprotein A4)
- APOA5 (apolipoprotein A5)
- APOB (apolipoprotein B)
- APOC3 (apolipoprotein C3)
- APOE (apolipoprotein E)
- CD36 (CD36 molecule (CD36 blood group))
- CEL (carboxyl ester lipase)
- CES1 (carboxylesterase 1)
- CETP (cholesteryl ester transfer protein)
- CPT1A (carnitine palmitoyltransferase 1A)
- CPT1B (carnitine palmitoyltransferase 1B)
- CPT2 (carnitine palmitoyltransferase 2)
- DGAT1 (diacylglycerol O-acyltransferase 1)
- DGAT2 (diacylglycerol O-acyltransferase 2)
- LIPA (lipase A, lysosomal acid type)
- LIPC (lipase C, hepatic type)
- LIPE (lipase E, hormone sensitive type)
- LIPF (lipase F, gastric type)
- LIPG (lipase G, endothelial type)
- LPL (lipoprotein lipase)
- MGLL (monoglyceride lipase)
- MOGAT1 (monoacylglycerol O-acyltransferase 1)
- MOGAT2 (monoacylglycerol O-acyltransferase 2)
- MOGAT3 (monoacylglycerol O-acyltransferase 3)
- MTTP (microsomal triglyceride transfer protein)
- P4HB (prolyl 4-hydroxylase subunit beta)
- PLB1 (phospholipase B1)
- PNLIP (pancreatic lipase)
- PNLIPRP1 (pancreatic lipase related protein 1)
- PNLIPRP2 (pancreatic lipase related protein 2 (gene/pseudogene))
- PNPLA3 (patatin like domain 3, 1-acylglycerol-3-phosphate O-acyltransferase)
- PNPLA4 (patatin like domain 4, phospholipase and triacylglycerol lipase)
- SLC27A1 (solute carrier family 27 member 1)

Link: http://www.hmdb.ca/metabolites/HMDB45392
